Organism: Homo sapiens
Source: Harmonizome dataset HuGE Navigator Gene-Phenotype Associations
Set type: phenotype
Association: gene-phenotype associations by automated GWAS curation
Measurement: genetic association by text-mining

Genes (80):
- NOD1 (nucleotide binding oligomerization domain containing 1)
- MBL2 (mannose binding lectin 2)
- CYP2E1 (cytochrome P450 family 2 subfamily E member 1)
- TNF (tumor necrosis factor)
- TLR2 (toll like receptor 2)
- XRCC3 (X-ray repair cross complementing 3)
- TGFB1 (transforming growth factor beta 1)
- KIR2DS2 (killer cell immunoglobulin like receptor, two Ig domains and short cytoplasmic tail 2)
- KIR2DS5 (killer cell immunoglobulin like receptor, two Ig domains and short cytoplasmic tail 5)
- KIR2DS1 (killer cell immunoglobulin like receptor, two Ig domains and short cytoplasmic tail 1)
- IL17A (interleukin 17A)
- IL4R (interleukin 4 receptor)
- ABCB1 (ATP binding cassette subfamily B member 1)
- FUT3 (fucosyltransferase 3 (Lewis blood group))
- MUC1 (mucin 1, cell surface associated)
- COMT (catechol-O-methyltransferase)
- CCL5 (C-C motif chemokine ligand 5)
- TP53 (tumor protein p53)
- ICAM1 (intercellular adhesion molecule 1)
- IL2 (interleukin 2)
- IL1B (interleukin 1 beta)
- KIR2DL1 (killer cell immunoglobulin like receptor, two Ig domains and long cytoplasmic tail 1)
- VEGFA (vascular endothelial growth factor A)
- MMP7 (matrix metallopeptidase 7)
- IRGM (immunity related GTPase M)
- IL12A (interleukin 12A)
- NOD2 (nucleotide binding oligomerization domain containing 2)
- PARP1 (poly(ADP-ribose) polymerase 1)
- MIF (macrophage migration inhibitory factor)
- PGC (progastricsin)
- IL4 (interleukin 4)
- MPO (myeloperoxidase)
- DEFB1 (defensin beta 1)
- HLA-DQA1 (major histocompatibility complex, class II, DQ alpha 1)
- HRAS (HRas proto-oncogene, GTPase)
- HLA-DQB1 (major histocompatibility complex, class II, DQ beta 1)
- IL6 (interleukin 6)
- MMP9 (matrix metallopeptidase 9)
- KIR3DS1 (killer cell immunoglobulin like receptor, three Ig domains and short cytoplasmic tail 1)
- NFE2L2 (NFE2 like bZIP transcription factor 2)
- IL1RN (interleukin 1 receptor antagonist)
- KIR2DS3 (killer cell immunoglobulin like receptor, two Ig domains and short cytoplasmic tail 3)
- IFNGR1 (interferon gamma receptor 1)
- KIR2DS4 (killer cell immunoglobulin like receptor, two Ig domains and short cytoplasmic tail 4 (gene/pseudogene))
- HLA-C (major histocompatibility complex, class I, C)
- MALT1 (MALT1 paracaspase)
- PPARG (peroxisome proliferator activated receptor gamma)
- CXCL8 (C-X-C motif chemokine ligand 8)
- GSTT1 (glutathione S-transferase theta 1)
- KIR2DL4 (killer cell immunoglobulin like receptor, two Ig domains and long cytoplasmic tail 4)
- CCND1 (cyclin D1)
- B2M (beta-2-microglobulin)
- CMA1 (chymase 1)
- XRCC1 (X-ray repair cross complementing 1)
- KIR3DL1 (killer cell immunoglobulin like receptor, three Ig domains and long cytoplasmic tail 1)
- FUT2 (fucosyltransferase 2 (H blood group))
- CYP2C19 (cytochrome P450 family 2 subfamily C member 19)
- HLA-DRB1 (major histocompatibility complex, class II, DR beta 1)
- SSPN (sarcospan)
- IL1A (interleukin 1 alpha)
- KIR2DP1 (killer cell immunoglobulin like receptor, two Ig domains pseudogene 1)
- HLA-A (major histocompatibility complex, class I, A)
- KIR3DL2 (killer cell immunoglobulin like receptor, three Ig domains and long cytoplasmic tail 2)
- ERBB2 (erb-b2 receptor tyrosine kinase 2)
- IFNG (interferon gamma)
- KIR2DL2 (killer cell immunoglobulin like receptor, two Ig domains and long cytoplasmic tail 2)
- GSTM1 (glutathione S-transferase mu 1)
- CD14 (CD14 molecule)
- GJA4 (gap junction protein alpha 4)
- HRH2 (histamine receptor H2)
- MMP2 (matrix metallopeptidase 2)
- TLR4 (toll like receptor 4)
- LTA (lymphotoxin alpha)
- CYP3A4 (cytochrome P450 family 3 subfamily A member 4)
- IL10 (interleukin 10)
- KIR2DL3 (killer cell immunoglobulin like receptor, two Ig domains and long cytoplasmic tail 3)
- KIR3DL3 (killer cell immunoglobulin like receptor, three Ig domains and long cytoplasmic tail 3)
- KIR2DL5A (killer cell immunoglobulin like receptor, two Ig domains and long cytoplasmic tail 5A)
- HLA-B (major histocompatibility complex, class I, B)
- MTHFR (methylenetetrahydrofolate reductase)

Set: Gastritis
A stomach disease that is an inflammation of the lining of the stomach. (Human Disease Ontology, DOID_4029)
